Factor: TBP (TATA-box binding protein) (part 4 of 9)
Species: Homo sapiens
Database: GTRD 20.06
Method: at least one ChIP-seq meta-cluster of the factor in the promoter, -1000 to +100 bp from the transcription start site

Bound genes, continued:
ENSG00000227540, NTNG2, RNU1-94P, ENSG00000176124, NKAIN4, RPL35, PRRG2, UFSP1, OCA2, CRYL1, KHDRBS3, RNA5SP452, GYPE, LDLRAD3, RNF144A, HUWE1, MAU2, NOS1AP, COX4I1, RAMAC, ENSG00000225779, AL137127.1, C1QTNF6, LSM8, SLC16A12,
RPL18A, PCK1, AL356108.1, OXSR1, DNM1P46, GHRLOS, FBXO5, GOLGA6L2, GFY, CRLF2, ENSG00000244310, AL160286.3, SGPP2, RN7SL738P, EMC10, ENSG00000271200, RNH1, ERP29, ATP5PB, SGTB, LOC124904695, AL365181.3, BDKRB1, NMT1, CASP8,
ENSG00000224486, TOR4A, VTA1, RPF1, NT5C3B, PLEKHA8P1, HDAC5, AKAP19, LINC02733, MIR548AI, ENSG00000283367, AC005288.1, ENSG00000250105, AC008799.2, RIC3, CALU, ENSG00000267335, ZFP64, ENSG00000225365, ENSG00000259753, SRRM1, LOC124900557, RAPGEF5, PGPEP1L, CASP3,
GPATCH4, PNO1, RAP1GAP2-AS1, PLA2G15, LDLRAD2, PIGS, KCND3-AS1, ATP6V1G1, MIR4420, MIR4505, NVL, ENSG00000256514, C1QTNF2, RPL36, C21orf91, SERF2, TEC, ID2-AS1, PALMD, NECTIN1, DLGAP4-AS1, ENSG00000276680, RNU6-92P, CHCHD4P5, DIAPH3,
MMACHCP1, ENSG00000275468, TEN1-CDK3, ZEB1, ETS2, ICE2, ENSG00000260209, SLC26A4, ENSG00000233683, USPL1, NFATC4, RIPK1, ENSG00000270419, SLC5A10, TEDC2, RN7SL202P, NEDD4, SERTAD1, IFIT2, ERI1, ENSG00000270578, ASB5, COPS3, P2RY8, MEF2C-AS2,
CYBA, LINC00858, USP39, CDK2, ENSG00000242531, DERA, TMEM154, SLC7A1, CDC20-DT, PPP1R42, RNFT2, HPS6, COL26A1, ENSG00000233850, CTU1, LINC01574, VPS13B-DT, LIFR, TNFSF4, SNORA74D, MIR3678, CFAP210, AC005041.3, CHTOP, ENSG00000261353,
DNAAF3, MON2, GPR39, RBM6, AC108002.1, BATF2, PDE4C, ENSG00000253133, LIN9, PCBD1, OPN4, LINC01775, XBP1, P3H4, GIPC1, ZNF280B, PEX3, MIR5583-1, ENSG00000269242, ENSG00000253348, FGF9, LOC102723786, RNVU1-18, ZNF71, MAP7D2,
ATP5MG, TNPO2, ACYP1, LINC00898, NDC80, ACTR1B, AC011472.3, ENSG00000234107, STPG3-AS1, AC011815.1, GNA15-DT, TERT, ZNF106, ENSG00000282827, AL451069.2, LOC124902280, AL360268.2, USF1, DBNDD1, MRPL20, NRTN, TBC1D20, TRA2A, FOXN3, BRSK2,
RNF26, NLRP14, CCNT1, INSIG1-DT, NRG3, UBFD1, SLC34A1, Z82202.1, NOL8, TNIK, LINC03040, AC005696.1, CCDC83, ARHGEF19, RBL1, FBXL7, ESPL1, PPM1A, SPTLC2, RN7SL517P, AC010273.3, ENSG00000218596, MIR5689HG, ANKRD13A, MPDU1-AS1,
CNTN5, PPEF1, KRT2, SHOC2, XPC, C1orf122, LOC105374524, BCL7A, RPL26P29, ARL6IP4, ENO4, ENSG00000261313, DGKZ, SHISA5, AKIP1, ENSG00000234636, GUK1, COL18A1, AQP4, ENSG00000279431, ERAS, RPL10P15, MIR548AL, CRYBG1, LINC00343,
ZNF652, SPIN3, KIAA1958, PSTK, AC016773.1, POLR2J2-UPK3BL1, AC131934.1, NCDN, MIS12, ASAH1, ENSG00000272162, CST11, MMEL1, PCDH9, ALK, FGF2, BACC1, CAMKV, OFD1P17, AGGF1, STXBP5, SNX25, AASS, TBX10, MED24,
NTN4, MT-TF, IRF2BP2, SLC25A43, TMEM52B, LOC124901355, PDE4B, ENSG00000229101, ENSG00000225205, RUMY1, ZNF646, EIF4G3, SYCE3, SLC1A3, NRIP3, RTN3, UBQLN1-AS1, ENSG00000261220, ENSG00000215023, GTSF1, RCOR2, ELAVL4, LPO, ENSG00000271086, MIR1976,
ZNF706, NARF, ENSG00000256898, PHLDB1, ENSG00000229658, AC026741.1, FAM131A, SLC2A9-AS1, NDUFAF5, SNORD58A, ENSG00000272410, CNTNAP2, BASP1, HDAC10, MIR942, ENSG00000282978, ENSG00000279605, RCBTB1, TCF15, API5, SLCO4A1, AC005632.3, AC092813.1, RN7SL302P, PLLP,
PEAK3, DYRK1A, ENSG00000223398, COX6CP5, LOC101929657, RNA5SP255, TCF25, ENSG00000226226, ENSG00000279908, GAA, ENSG00000235647, MSI1, RPSAP71, NDUFB10, SRRM2, KLHL32, ENSG00000282278, PCSK6-AS1, ENSG00000278982, H2BC16P, SYNGR3, ZSCAN21, SPTAN1, SCAF11, FKBPL,
APELA, FOXO4, SAMD3, ENSG00000179101, ASB8, GALC, HDAC6, PRKRIP1, ENSG00000280364, PSD2-AS1, ZFAND2B, H2BP3, SEH1L, ENSG00000240800, SURF6, AC136475.3, PDXDC2P-NPIPB14P, AC117386.2, ENSG00000196605, PIP5K1C, TMEM192, AC022034.4, ENSG00000238063, RPS6P21, ENSG00000233487,
ATF5, AC010183.1, NEU1, NFKBIA, AC100791.2, DPYSL2, TGOLN2, CCDC25, AC006967.3, G6PC1, DYNLL1, EPB42, GJC1, NLK, ATXN7, PIH1D1, MANEA-DT, HACD3, SLC13A5, ATG5, IMPDH2, ENSG00000280326, ENSG00000237612, BRWD3, ENSG00000279422,
AC021506.1, CRNKL1, PPM1B, PHF2, RAD51AP1, KCNT1, CXXC4, KPNA4, AGMO, PALM, EFCAB13, MINK1, EZR, ZBTB7A, VARS2, ENSG00000269038, ZKSCAN3, CGRRF1, SNX7, XIRP1, PLEKHG4B, GEMIN4, DOC2A, PTGR1, PSMC2,
ENSG00000249210, ENSG00000179082, CD46P1, DYNLL2, C1S, RPL31P34, COX7A2, ZNF654, ENSG00000270354, ENSG00000176933, AL138895.1, AC092431.1, HEATR6, PANK3, ENSG00000259775, ZNF572, GPR52, RAB3GAP1, CCNC, CLSTN1, H2BC5, SSBP4, PRR11, ENSG00000261147, LOC100421116,
AC011676.1, BTG1, MRTFB, DONSON, MIR4435-2HG, AC027277.2, STC2, SLC44A1, PTPN14, GGA3, ENSG00000260081, AC079305.1, SSNA1, P2RX7, PDE1B, TLR4, ENSG00000234695, PSPN, A1CF, ZNF146, ENSG00000273009, RSRP1, CFAP90, SNX14, HK1,
BAX, RNVU1-15, PLEKHF1, CDIN1, LARP7, FANCD2, BOLA1, SURF1, NUP85, LOC101927609, MBD1, CGNL1, CAPRIN1, ENSG00000241146, SURF4, ZC3H15, CLUL1, ZNF585B, WASHC2A, PBK, RNU6-1150P, SDHAF4, IGSF1, ENSG00000124224, ZBTB26,
AL133260.2, SLC4A11, ATP5MJ, P4HB, KLK8, LOC124904767, ENSG00000126861, SND1-IT1, AL133346.1, NELFCD, RNA5SP347, MRPL21, MIR3622B, TRAF5, LOC124905349, PFDN6, KIF15, SSR4P1, SYN1, RHOBTB2-AS1, AC020917.2, AL139035.1, TARS3, TUBB8P1, PLXDC1,
THBS4-AS1, GIT2, MIR4323, LOC100422399, PLRG1, DRGX, MIR4287, VTI1B, RNU6-249P, KRT82, PCDHGA10, LINC01264, KBTBD8, ENSG00000217159, CCDC92, ENSG00000242759, NOSTRIN, ENSG00000274693, THRAP3P1, AKAP10, LMTK3, C22orf23, RNU6-169P, KLF16, PAQR3,
FCRLA, ENSG00000272762, ENSG00000230459, EIF4EBP3, RNA5SP430, AK3, SCD, NLRP12, RN7SKP248, FBXO4, SRGAP3, SLC25A51, CENPF, STAG3L3, ZIM2, HERC2P2, PHGDH, ENSG00000267733, AC012065.1, ENSG00000228082, PLEKHH2, CPEB1-AS1, COL11A1, RPIA, DMBX1,
LOC124904795, ENSG00000272714, ENSG00000256986, SLC44A3, LRRC77P, ENSG00000268266, CTSD, ENSG00000272562, AC121338.1, AC010969.2, AL391262.1, BEST1, COQ10A, ADAMTSL4, RNU7-159P, ENSG00000251537, ENSG00000237980, ATOX1, SESN3, ABI1, DTL, TUBB2BP1, OPHN1, COPS8, INSYN2A,
BTNL12P, DYRK3-AS1, ZDHHC9, PRKCZ-DT, ENSG00000259130, RPUSD2, TOP1, LMF2, GEMIN8, TMEM106C, USP6NL-AS1, ENSG00000253047, SEMA6B, PPIAP56, P2RX6, PRSS16, SPATA22, LAMTOR3, TLL2, RC3H2, SFRP2, KCNH4, LINC01562, DNAJC13, ZXDB,
HPS5, FBXO2, SNHG12, COL22A1, RBM12, PRDM9, AGBL5, TMEM147-AS1, ENSG00000257327, TMPO-AS1, MKRN2, TFDP1, MOSPD3, LINC01091, AARS2, STX8, AC099343.2, SPCS3-AS1, RNA5SP91, PLAGL2, ENSG00000244479, DORIP1, DHRS3, CNNM2, ANKRD42,
LINC00506, AC009812.1, MIR4774, FDXACB1, NFATC2, ENSG00000261595, TRBJ2-5, AC010463.2, MLF1, MIR194-1, ENSG00000258411, LINS1, AP005273.1, ZNF257, BCL2, FAM204A, RFPL3, RRBP1, LOC124901995, AC084035.1, CDC26, UBXN6, ISLR, KDM4C, INTS10,
RNU7-57P, TMEM278, ENSG00000277583, TOMM20, ZG16B, CCDC159, IQCC, ENSG00000282996, RN7SL36P, LEFTY2, AC137579.1, AC015912.1, LRRC37A6P, VASN, ELOVL7, ZNF497, DDX19B, DBP, MIF, ZNF862, TMTC4, MYO7A, ANXA9, SLC27A6, ZNF121,
NAF1, LRP2BP, ZNF398, SMUG1, SORL1-AS1, CIBAR1, FOXL2NB, KAT6A, ZNF664, SNORA73A, ENSG00000273537, PHOSPHO1, KBTBD3, ENSG00000278480, SH3GL1, ZNF569, AC012615.1, GABRE, LINC02659, UBE4A, SUPT3H, ERN1, AKR1B15, LINC01584, PDGFB,
ARHGEF4, AL121790.2, ENSG00000226652, STRBP, GTPBP1, AC068724.1, DYSF, TMEM266, BICDL1, RBM33-DT, STPG2, ENSG00000267014, ANAPC13, GOT2P1, ENSG00000265758, AC007663.3, RPL32P6, AC026954.3, PPM1L, KPTN, TUBD1, LOC124900431, AC073050.1, SLAIN2, PRMT2,
HINT1, CCDC69, LRRC37A16P, HMCN1, ENSG00000256151, CYP11A1, NQO1-DT, TRPC3, RN7SL332P, SAP18, ZNF709, ANKRD46, RNA5SP239, CD27-AS1, OPRK1, ENSG00000257433, MAPDA, PTOV1P1, RBBP4, NUDT5, AIRIM, CALHM2, FBLN2, PEX11B, GZF1,
CBFB, CDRT8, ENSG00000260302, AL354821.1, BRCA1, LINC02015, AC125494.1, SLC6A12, ENSG00000230084, AC087388.1, RD3, PARP12, ATP8B5P, IGHV1-69-2, AP001437.1, ATRN, TTBK1, RNU6-2, CCSAP, LIG1, SNX3, ENSG00000273340, SSU72-AS1, EIF3J-DT, NTF3,
SNN, KRTAP13-1, HELQ, RNASEH1-DT, MIR1205, C19orf44, AL359636.2, POM121L2, AC114489.1, LDB1, TASOR2, CDK18, HNRNPA1P21, FSBP, TRABD-AS1, ENSG00000224311, ENSG00000231004, CGB2, HESX1, AC015911.2, ST13, TNFRSF12A, TRIM38, FOXD1, BCAS4,
RNU6-316P, FGF16, ENSG00000224730, SREBF1, ENSG00000231906, NEK1, ENSG00000248552, AGFG2, CDC42SE1, GDF5, APOBEC3B, NUP35, ZNF792, ZNF579, NME7, ELMOD2, FBXO22, PDPR, KITLG, ACADSB, MYO9A-AS1, SPAAR, RPL27P12, ZNF644, MIR4526,
RAD51B, PRKAR1B, LOC105376944, ENSG00000283196, PMM1, FHIP2A, BICD1, RNA5SP490, DLX2-DT, GNPNAT1, HIF1A, AL451085.1, CYB5R5, ENSG00000224063, MIR5584, LINC03125, MPHOSPH9, IL17B, GRN, ENSG00000248092, HAUS4, MIR191, LIN28B-AS1, VEGFA, RPL21P86,
LINC00839, ENSG00000197670, CYB5R1, PDP1, PACC1, RBL2, LINC02105, ENSG00000226912, ALDH7A1, FRG1HP, ENSG00000256030, MRPS9-AS2, ENSG00000258168, SPIDR, TRGV9, IRF2, RPL7P3, LINC00868, AC139493.2, LIMS1, ENSG00000260475, PIM1, LNCMB1, MTIF3, GRINA,
TRAPPC9, AC044849.1, MIF4GD, NARS2, TRIM50, PPM1K, FKRP, RPS23, MYL6B-AS1, ENSG00000251003, CHID1, SF1, ENSG00000257488, ENSG00000280671, POLD3, CCDC17, LRRC49, RNF224, ATP6V0A2, ENSG00000260669, TLNRD1, ATPSCKMT, BX546450.2, ZNF804A, DNAJC9-AS1,
BTBD8, SEPTIN6, NAGLU, DTHD1, RNA5SP318, TULP2, AC098649.1, AC084018.1, LOC124904152, CPE, MLLT6, RTL6, LINC02727, ENSG00000283354, HYAL2, TYW1, NHSL1, ENDOD1, TCFL5, ENSG00000278999, AMFR, FAM241A, GALNT2, PIGG, RAD9A,
LRFN2, MGST3, RPA3, HIST2H2BB, ENSG00000273106, GALNT15, PRDM4, ANKZF1, COL5A1, AL136221.1, FBXW4, AC093677.2, GHET1, ZNF670, ENSG00000263307, MBP, CSDE1, AL645939.4, PTP4A3, LOC124904687, ENSG00000256943, AC019080.5, ENSG00000257126, LINC00957, ZNF491,
AC023310.4, ST8SIA6-AS1, C9orf85, PIGW, NAP1L3, RTKN, ZSCAN29, SEC23IP, MIR4457, ENSG00000223511, DEGS2, ARHGEF26-AS1, AC076968.1, ENSG00000266885, CWC22, AC002456.1, SEMA4F, AC009269.3, PRTG, MYBL2, LINC02175, ENSG00000243802, ZNF283, EDRF1, IL4I1,
EBF4, BIN1, SPAG6, MIR6509, ITGA5, DCUN1D2, CRY2, LRRC8A, DEPDC1, DUSP9, PJVK, CRTAP, BRD8, H2BC3, UTP20, KMT5C, ZNF623, SULF1, IL10, LIMD1, PHLDA1-AS1, IL15RA, SNORA32, LINC01140, LARGE1-AS1,
PHB1, Z99572.1, POLR3F, ANXA5, ADAM10, TTLL9, FOXA2, USP34, NGDN, OTOP2, AC010319.3, LHX4, S100A8, PGP, ZMYND10, UPRT, ENSG00000235944, PIGC, ZNF311, DENND6A-DT, GBA1LP, ADAT3, CCDC8, TAGAP-AS1, LOC100420119,
PIGZ, C1orf21-DT, SRSF8, MROH6, AEBP2, 5S_rRNA, BBS1, ZNF324B, IFI44L, PSMG1, WDR18, SCAPER, NBPF12, ENSG00000183055, ITPRIPL2, FBXO28, NCBP2, AL512408.1, ZNF672, AC078883.2, MICOS10, C11orf68, ARHGEF3, FADS2, ACOX2,
NOTUM, HSF4, AIFM3, AC079305.3, GPAM, RNF139-DT, LINC02011, ENSG00000227773, LOC730668, RNU6-1158P, ARL2, CAPZA1, TBX20, CHST11, GABARAPL1, EZH1, CDC50A, ENSG00000272438, EEF1B2, ENSG00000269352, AC006974.2, KCNG1, ENSG00000248884, PHYHIP, HIP1R,
CCDC169-SOHLH2, TTLL3, KLLN, RTN4IP1, ENSG00000255872, SHARPIN, TCF7L1, MAFTRR, SLC43A3, TMEM233, HIPK1, ACSS1, UGGT2, LRCH4, ERCC3, GPR153, ZC4H2, TYRO3, H3C12, ENSG00000227072, QTGAL, GAD1, ADAP1, TP53INP1, ENSG00000259738,
ATP5PD, TNXB, HNRNPC, HSPB1, TUBAP14, TXNDC12, LRRC8C, FBXO34-AS1, HSPB2-C11orf52, ENSG00000228350, SSU72P1, HAGHL, CFL2, ELL, MCUR1, MOB3A, RNASE4, PPP1R3B, ENSG00000224897, LSG1, ZSCAN30, SEPTIN5, MRPL12, RAP1GAP2, TSC2,
DPEP2, ENSG00000236352, ENSG00000282995, ATL2, NRSN2-AS1, YIPF6, AC011479.3, OSGEP, NISCH, ENSG00000254483, AC027307.1, PVALEF, DPCD, HNRNPA2B1, ENSG00000274884, ENSG00000272869, LDHB, ENSG00000223475, CPAP, ENSG00000267321, ENSG00000271714, TOR2A, TSPAN17, PMS1, AC061975.1,
ENSG00000260352, RNA5SP470, MAPK1IP1L, AL161756.1, TAF15, MIR3945, SGCB, ENSG00000144455, CEACAM21, RNU5D-1, GLUD1P2, MIR375, DKK1, C10orf88B, MYBPHL, KEAP1, EWSAT1, ENSG00000280429, PPIL6, ARMC1, NINJ2-AS1, PKIG, TOX-DT, DMAC2, MAGT1,
KIAA1755, ASH1L, CDC42SE2, KLHL9, ENSG00000250282, ZFAND1, SNAI1, MFSD2B, ENSG00000253631, ZGPAT, AC005324.5, NOA1, RNGTT, SPATA4, LINC01451, RNU6-648P, ENSG00000268869, CLEC7A, TRAJ28, PLG, ORAI3, TECPR1, CENPS-CORT, GRK5, SLC16A7,
RN7SL574P, AC004233.3, AC025766.1, LYZ, ATP2B1, TIMM10, ATOSB, ENSG00000264148, RPL21P25, BFAR, MYL12A, CCL5, SGMS1, FBXO34, HK2, RAB23, GUSB, LINC01194, ENSG00000252839, BIN2, ABCA5, ZNF557, KRTAP5-AS1, NELFB, ENSG00000250629,
LAMTOR4, BCRP2, FIBP, KDSR, UNKL-AS1, RPL39, SLC15A3, SGPP1, SLC25A3, TM9SF4, AC027045.2, LMNTD1, NME1-NME2, PARVB, ENSG00000245910, ENPP2, OR2L3, GARRE1, ENSG00000254902, GPN1, WDR4, ENSG00000231344, GNS, DIAPH2, ENSG00000251151,
THAP5, AFMID, RAB6C-AS1, COQ8B, ATG2A, ENSG00000277524, SLCO5A1-AS1, TMEM33, SKP2, H2AZ1, NKD1, AC073046.1, TADA3, TMEM107, ADISSP, SETDB2, EGFL7, RAB18, MICAL2, ENSG00000152926, LMNB1-DT, KLHL20, CNBD2, TTC39C, RPL18P2,
ZNF836, PLA2G4E, MAML3, PLA2G4B, TVP23C, FOXRED2, CSTA, LBX2, RNF39, ENSG00000233038, ENSG00000279423, ZNF550, ENSG00000279774, CPNE9, RNU6-1216P, ENSG00000259066, ENSG00000274342, KAZALD1-DT, TACC2, DHODH, PLEKHA6, PTGDS, ENSG00000215146, ENSG00000214796, MIR4531,
C1orf232, DSG1-AS1, MPPE1, WDFY1, CCDC9B, WWTR1, UGDH, AL513327.1, LOXL3, ANGPTL4, AL136131.3, PICART1, CD79B, DDX20, LOC105373974, SYMPK, UBTD1, ENSG00000244676, MFF, UTY, GJB4, TAF8, SLC30A5, KRTAP3-1, AC022509.3,
AC016590.1, TUBAP15, ZNRF3, GALM, AC015795.1, BMPR1A, TNPO1, ENSG00000272508, DLX5, NOL7, CHGA, TRPA1, CYTL1, GABRR1, CTH, ENSG00000230910, SNTA1, MIR150, PGR, KLF4, ENSG00000256984, ENSG00000283590, DQX1, PRELID1, SYTL5,
ENSG00000267422, LOC100130602, ENSG00000204685, RPL7AP26, ENSG00000245281, TBC1D12, RNU11, AC003982.1, ENSG00000250705, REPIN1-AS1, SLC26A2, SETD4, E2F3-IT1, MIOX, LOC101927259, ATG3, PSMC4, ATF1, DHX9, FHL3, HAS3, BGLT3, USP51, ZNF891, MT-TS2,
MINDY2-DT, TMEM98, KANK4, ZNF814, DUSP13B, SRRM2-AS1, ENSG00000279243, ZNF16, ZNF213-AS1, TMEM18-DT, KANSL1-AS1, TMEM87B, AC005154.3, CAPN7, ENSG00000249338, ENSG00000204253, TOE1, MTNAP1P1, ENSG00000224806, AL132712.2, ATP8B1, TBK1, GLRA3, COG3, USHBP1,
AL355314.1, TESPA1, SCN9A, ENSG00000259558, NECTIN2, BACE2, SNHG5, TXN2, BLVRB, AC104463.1, JMJD7-PLA2G4B, ENSG00000230400, PRSS35, PAQR5-DT, ZNF184, CERS5, ENSG00000250343, ENSG00000265545, SUCLG2-DT, FIRRE, RNA5SP252, GSTA5, AC007881.3, STARD8, ACCS,
GLOD4, STC1, HSPBP1, DENND6A, ARSD, MRPL27, SNORA63, EDEM3, EFCAB5, DCTN5, SNORD25, HSD17B8, PYGL, PMAIP1, AC051619.8, H2AC1, FRG1BP, RAB7A, RPS3AP32, MIR3188, LINC02864, AL118558.3, ENSG00000228683, ENSG00000279029, TNFRSF10B-AS1,
PTGIS, ATG4C, ENSG00000230673, ENSG00000272994, ATIC, ENSG00000226435, AC008686.1, HSF1, METTL16, AC079015.1, SNAP91, GMNC, RHCG, LOC105372266, PRRT3-AS1, ALAD, GLIPR1L1, RNF175, SVBP, ENSG00000273734, GPN3, ARHGEF7, MISFA, ENSG00000237887, ENSG00000237438,
DNAH6, AC242426.3, RICTOR, ENSG00000248660, PRMT5, GFI1, AC104534.1, ZBTB25, ENSG00000283657, VDAC3, RBM38, RAP2B, GLP2R, JMJD1C-AS1, COL10A1, DESI1, VPS37B, BNIP3P32, DRG2, AC022364.1, ENSG00000201628, MIR3142HG, PTDSS2, RPL32P30, ENSG00000133475,
LINC02028, IDS, PPIG, IL23R, ENSG00000281348, PIM2, TOLLIP-DT, MFHAS1, ADD3-AS1, ENSG00000220347, DNPEP, RSPRY1, GOLIM4, ENSG00000280232, ENSG00000270982, SSU72, LAPTM5, TOM1L2, CCDC102A, TMEM253, CDCA7, ARFGEF1-DT, LRIG2-DT, C16orf46, AC006372.2,
NPAT, GLI2, PRPF19, RNA5SP221, DGKH, TRIM24, MAPK9, PORCN-DT, RNF186, RNF5, LPAR2, NFE2L3, AL161785.2, EPN2, ENSG00000279394, KDM4A, AP001432.1, EIF2AK3-AS1, NEK11, AC010907.2, CHP1, SCN1B, AC068987.2, ENSG00000267395, LOC101927822,
ENSG00000232793, MANSC1, EHBP1L1, PRDM10-DT, ENSG00000255517, ADH5P5, RN7SL832P, MRPL39, NPPB, FDXR, CFAP95, HBP1, TMUB1, ZNF574, MIR2114, VIM-AS1, ENSG00000169093, ADCY8, TMCC2, ZNF436-AS1, FHIP2B, ZNF234, ARAF, HBS1L, ENSG00000262099,
GPR199P, FGFRL1, ERCC8, COPRS, ENSG00000272053, ENSG00000233278, LAMP5, PSMB8, MIR4434, AC079834.2, MIR320A, LOC124906712, ENSG00000258446, LINGO1-AS1, ENSG00000228703, DYNLT3, OGFOD1, ENSG00000269741, RNU6ATAC, ABCA11P, TUSC1, ENSG00000277142, CACNA1B, GTF3C5, LRRC34,
C12orf76, LOC613206, NDST1, KRT87P, MIR4522, LINC03009, ENSG00000181227, LINC01010, FOLH1, SPR, TES, ADRA1B, DPY19L1, TIMMDC1, CTNNA3, LINC03021, LOC124902537, RPL13P10, GGA1, LOC105373496, OSTF1, LINC03048, GAS1, NAPA, ZNF610,
GET4, TULP4, ENSG00000232508, ZNF799, SLC22A31, MSANTD3, KBTBD2, ENSG00000271414, MICOS10-DT, GGT6, MED19, AC022509.4, SEC14L5, ZDHHC3, ENSG00000249421, WSCD1, MTURN, DBNL, MHENCR, ENSG00000260170, CLPSL2, ZNF471, AL109976.1, ZNF521, RPAP2,
TSEN2, TUBA4A, ENSG00000259723, TOPORS, APOBEC3D, GEMIN5, CD276, APOO, TTC14, ENSG00000236208, LMO2, FBXL12, TMEM230, CRLF3, ENSG00000267477, CTB-1I21.1, LYSMD4, IGLV11-55, RNASEH2C, ENTREP2, NAA30, ARPP21, ZNF790, RNA5SP530, DNAH14,
LINC02709, VLDLR-AS1, ZNF354C, RNU6-800P, PLEKHG6, NDUFB3, SNORA50C, ARHGAP11B-DT, ENSG00000259685, FAM13C, NUMA1-AS1, PIN1, CRYGN, ACTR3B, ENSG00000224128, NRP2, LINC01581, BIRC3, DLG1, ZNF530, ANKFY1, AC016542.1, AC018648.1, C10orf88, MS4A4A,
ENSG00000226445, Z82185.1, ENSG00000239539, TSPAN19, ARLN, SYNE2, OSBPL9, ZMIZ1-AS1, ESM1, SPATA17, TARBP2, ARHGEF40, AC005342.2, LOC105371773, ENSG00000240621, MIEF2, RAB39A, MEMO1P4, ENSG00000250349, KCNJ12, LOC105377543, AL691482.3, SPATS1, OSGEPL1, MIR5091,
KCNJ11, C1RL-AS1, LOC105371734, ENSG00000224565, DCK, DMC1, RASGRP1, MATN1-AS1, LOC102723701, RALGAPB, TPI1P2, GABRB3, CXCR3, KAT8, ZFAT-AS1, ENSG00000242588, WDR35-DT, ENSG00000276185, QTMAN, ZNF677, ENTPD1, DUSP15, MYCBP2-AS1, ANKRD24, CDK8,
LOC100533667, BDKRB2, TNFAIP1, LBHD1, MIR1268B, GPR18, GSTT4, SIK3, ENSG00000271698, B4GALT3, SLC7A7, ENSG00000183308, RPL10, ENSG00000261645, IL36G, UBE2A, TRIM31, HSPA6, FZD6, ENSG00000260572, CEP76, NPFF, SHROOM1, RSPH4A, ENSG00000256774,
DEFB123, UCKL1, DNAI3, ATP12A, CYP2E1, PLEKHH3, PSMA3-AS1, SYNGR4, ENSG00000256500, LINC02963, AL391497.1, DPY19L4, GASK1B, FGD3, AC135782.3, DDX3P2, GPATCH8, GMFG, ENSG00000229473, CDCA4, PDK1, RNU1-148P, LINC01266, EIF2B4, PAX6,
CXCL11, PDE4DIP, CRPPA-AS1, SLC36A3, MPHOSPH10, SP140L, ENSG00000257800, APOC1, FYB2, GNMT, TRIQK, TIGD2, ABCD1, CPXM1, ENSG00000273297, LINC01629, MIR1283-2, DGAT2, TTC16, LINC02880, AC096586.2, CBL, PROKR1, MIR1286, ENSG00000214178,
COX6B1, REEP5, AC243547.2, SELP, FOSB, TLE2, BUB1, LINC00654, SLC25A15, CSH2, LINC01354, CIZ1, LCMT1-AS2, PPOX, ENSG00000224040, PHACTR2, GALNT6, ADGRG6, ENSG00000231566, SINHCAF, G2E3-AS1, RLIM, ENSG00000259843, ARL8B, DCLRE1A,
ENSG00000224689, GJA10, GRIPAP1, TMC6, HOXB-AS1, PROSER1, AC096920.1, ENSG00000255280, ZSWIM7, SNORA26, NCKAP1, AC010768.2, RNA5SP209, VPS45, LINC02026, MED28-DT, AL160006.1, UBE2Q1, NCAM1-AS2, CLP1, GPSM3, WHAMM, TGFB1, RIPK3, TMEM102,
ENSG00000266575, ENSG00000229931, TEX35, ENSG00000235371, POC5, DAP3, CD164, SPATA21, PLEKHG2, ENSG00000217643, DNAJC25, ENSG00000225302, FMNL2, ENSG00000223282, CROCCP3, TM4SF5, GSDMD, ENSG00000255606, ZNF554, BRI3BP, ENSG00000215720, PGGHG, RTN4RL1-AS1, FARP1, METTL18,
ENSG00000253779, ENSG00000228040, GALT, APBA3, ENSG00000250129, ENSG00000204429, RNF19A, SANBR, RNF32-DT, SLC25A44, ENSG00000237418, GVINP1, PHLPP2, LINC01730, TMEM214, MS4A1, UBXN10-AS1, ENSG00000249494, GLMN, RGMB-AS1, DPY19L2P3, LINC01448, CUL9, GOLM2, TOB1-AS1,
IGLV9-49, H2AC15, ENSG00000223419, BCR, HVCN1, AP003476.1, CDKN1B, ITIH1, STXBP1, LINC01559, ZNF589, SLC25A37, ENSG00000254198, RPL10P9, ENSG00000261202, AC004771.3, ADARB2-AS1, KDM6A, ANKRD13D, MAPK8IP1, REXO5, LAMB2, AL831711.1, OSBPL5, SCRN2,
SPACA6, MROH2A, ENSG00000278962, NCMAP, ENSG00000231471, INCENP, PSMB9, ATAD3A, ENSG00000245768, MADD-AS1, CHD2, ENSG00000273155, CFAP161, GCN1, ILDR2, NLRP7, PEPD, DCTN4, ZNHIT6, SAR1A, LSM4, CHILL1, AC011939.2, LINC00937, TMEM129,
OTUD4, FAM3B, SNORD105B, CELSR3, PRH1, TUBB8P11, MRFAP1L2, AC080129.1, BMP2K-DT, BPIFB1, TM2D1, PRR14, MFSD6L, HMGN5, HERPUD2, KLHL42, AL035420.3, SNRPN, TP53BP2, BRD9P1, RRM2, AC129510.1, LINC00485, ENSG00000266913, CASK,
ENSG00000264458, ADRA1D, IGLV5-45, KLF2, NDC1, ZNF473CR, GPS1, MIR3155A, KLF2P4, AC006026.3, ATP6V1G2, TRAPPC3, RDX, HOATZ, ENSG00000265818, PFKM, VPS18, CCDC102B, VAX2, CADPS2, TRMT10A, ENSG00000250535, OSR2, CR1L, SH3PXD2B,
SAILR, LINC01964, ZSWIM8-AS1, ENSG00000204860, CEBPB-AS1, TOPBP1, LCOR, FAM107A, SPX, WDR70, IGFBP2, PSMA8, ENSG00000258722, AP003717.1, Z93930.2, ZNF227, ENSG00000251396, LINC00208, ENSG00000254192, RALY, RPL35A, ENSG00000229947, FUT9, ENSG00000198857, TWSG1,
MN1, RPL17-C18orf32, HMGB2, MYCN, AC106732.1, BTBD2, ENSG00000217783, ENSG00000250762, ENSG00000259288, AC073314.1, UBXN11, B3GALT6, PABPC1L, PLXNB1, FRMPD1, LOC102724768, TBC1D9, MYLIP, CDK5R2, EXOC3, MIR302C, LINC00993, CREBZF, ENSG00000279378, SETD1A,
IGLV8-61, LRIG2, SRP68, CAMSAP2, FXN, POMT2, ILF2, TMED1, PPM1F, ENSG00000212978, AL365205.4, NRBP2, GTPBP2, WDR24, ENSG00000186448, AC010504.1, DDX28, NOP56, AC006148.1, PISD, ENSG00000224334, PVALB, LAMTOR5, ZNF701, ERCC6,
DRAP1, BBS7-DT, ENSG00000279827, PLS1, AQP11, SPATA8-AS1, R3HDM4, C1orf226, SH2B2, FAM174C, RNA5SP258, C1orf167, YBX2, INPP5E, THOC1, KIF25, CASP1, AC013356.4, AC018521.2, NBEAP4, SIGMAR1, ENSG00000228933, SOX7, OR52B6, SLC9A6,
AC006299.1, RN7SL181P, USP11, MROH5, SMAD9, RPS24, RN7SL72P, AL137802.2, TRPM4, AC073257.2, ARMCX3, ST7-AS2, LY6S-AS1, TBPL1, AP000757.2, OLFM2, ATP6V1FP1, AC007881.2, EVPLL, WASF1, MIR600HG, RUNDC3A, AC100775.1, ASB15-AS1, MYO5C,
ENSG00000271192, PFKFB4, CDIPT, HAX1, ASB16, ZNF341-AS1, ENSG00000231933, ENSG00000235833, ENSG00000265179, NPRL3, LTBP4, CCNO, ZNF300P1, FLCN, LOC124905013, CDKL3, ASCC3, SEC61A2, SLFN5, TPMT, ENSG00000269054, WDR49, PPP4R3B, MSL3, ATP5MC3,
TMED7, PIK3R4, YWHAE, AGAP2-AS1, CNPY2, MCEE, KCTD6, STX5, PAWRP1, INAFM1, ENSG00000228624, GALNT4, ITGB1BP2, HINFP, GET3, AL080276.2, KRT10-AS1, AC108025.1, LINC01679, SEC1P, CAMP, OBI1, CREB3, AP2A2, PPP1R26-AS1,
NQO1-AS1, ENSG00000251521, PEX1, TMEM208, WBP1, ENSG00000227141, GARNL3, MAGEB1, RN7SL743P, MIR760, HEPH, ENSG00000224505, NCAM2, RPL21P33, NT5E, ENSG00000236021, CCDC169, ENSG00000263370, MYO15A, ENSG00000270090, GRK5-AS1, CXXC5-AS1, CASKIN2, ECI1, PPIH,
ENSG00000174840, MAPK8IP3, ENSG00000267162, BRAT1, CGAS, S100B, OPCML, CACNA1H, STK38L, SULT4A1, ERFE, DPY19L3, F11, AC093591.2, VESTAR, BRF2, LOC441887, CAV1, MAP3K8, ADAMTSL5, DNAAF6, BPHL, LINC01852, EIF1AX, BNC2-AS1,
ANAPC16, TMED3, COL2A1, FAM76A, GALNT17, CIBAR1-DT, RPF2P1, TERF2, SCGN, CA9, LCNL1, ZBTB41, ENSG00000279584, ENSG00000267334, ENSG00000261215, AC010327.5, TMEM126A, AC010487.3, PASD1, GIPC3, ST6GALNAC6, ENSG00000250938, CAV2-DT, ENSG00000228481, MAPK7,
SCGB2B2, MT-ND2, PLEKHA7, CACTIN, PLEK, ACHE, TIMP1, ENSG00000224713, ENSG00000249069, CFLAR-AS1, SOX21-AS1, MIR124-2HG, ENSG00000237637, CHPF, GFOD2, NLRP1, KCNJ3, PDLIM1, MIR200CHG, XKR4-AS1, RET, LTV1, LINC00028, DDX1, KLK3,
ERBB2, TUBG1, MPV17, LPAR3, ZNF517, MRPL30, CD4, NTAN1, MVB12B, NRN1L, ENSG00000280285, NHLRC3, FMO7P, TMEM259, CEP164, AC005920.1, ENSG00000223505, SDR16C6P, AL391988.1, LOC124909496, F2, TRAJ42, ALKAL1, MRPL36, BAAT,
B4GALT2, LOC105373888, ENSG00000230658, TM4SF19, IER3, NEAT1, MFSD8, UQCRC1, MKRN2OS, IQCH, KMT2E, MAP3K11, RADX, PALD1, ZNF511, SIRLNT, ZNF385C, MIR4783, ENSG00000228548, ASTE1, GPR20, RARS1, AC079942.1, STARD4-AS1, LSM11,
AC005330.1, CAMLG, HDHD3, TRAPPC14, SFXN5, AC090948.1, SSH1, ENSG00000259577, SIGIRR, AC024575.1, AL121672.1, SNF8, RBMS3-AS3, COMMD3, PIK3CA-DT, ACOT11, RN7SL66P, PGRMC2, ENSG00000279005, CDC123, CTIF, SAV1, COPG2, XKR6, PCCB,
ENSG00000224988, ENSG00000258153, AC127024.2, AC103563.2, RSKR, CDKN2B, CCDC90B, CDK6, CES2, EGFR, RSPH3, UBA1, RNU6-975P, ZC3HC1, ENSG00000186047, ARPC1B, PPP2R1B, FABP5, ENSG00000255139, ENSG00000258881, PPP2R5A, AC093627.7, JPT1, ENSG00000253968, ENSG00000234699,
ITGA1, MED12L, C2orf80, SVIL, ENSG00000258851, LINC01162, TSN, NLRP3, SERPINA6, ARMC10, EPSTI1, GULP1, RUVBL2, LINC01159, ABCD2, ENSG00000254706, STK39, AC019133.1, DSTNP3, PLAAT3, QKI, SMAD3, FAM161A, NANOS3, ENSG00000232722,
ENSG00000261239, SCRN1, CENPL, LINC01206, LBR, LINC01227, AC015849.2, ASB6, AC079610.1, THAP10, NSUN5P1, CUEDC2, AC093702.1, RAB11A, UBL7, FAM114A1, ERICH1, BAALC, SOS2, SLC49A4, AP002856.3, DST, MARCHF1, PRPF6, AC011005.4,
MELK, RPL32, ENSG00000205596, COPZ1, GUCY1B1, COXFA4, IRAK2, TFCP2, ENSG00000256615, RNU5F-2P, AC092468.1, AC007639.1, LPIN3, SPCS1, PDCL, ENSG00000249539, ENSG00000219027, MALAT1, NSFL1C, USP49, HPD, GPR137, ZNF689, PPP2R5CP, RRP1,
AC002128.2, EPS8, KISS1, DNAJA4-DT, RNA5SP378, KRTCAP3, MCCC2, CDHR3, PMS2CL, ENSG00000279570, ENSG00000260274, ZBTB18, ZNF90, CACUL1, RDM1, ENSG00000219682, ZNF667-AS1, SLFNL1, DNALI1, MT-TH, GPR37L1, CAPN1, HLA-DPB2, PDS5A, IL12A,
LOC124902769, AC025262.1, RPL39L, ENSG00000259560, TFPI, GBP3, ENSG00000228665, ANAPC10, FAM120B, ENSG00000258086, AC020611.2, DEK, AC068295.1, NR2C1, DUS1L, SEC24A, CANT1, IGSF11, RNVU1-24, PARP3, RLIG1P1, LRBA, RBM3, CHIC2, AVPR1B-DT,
BMP6, LINC01606, AL354892.1, ENSG00000235924, FAS, SCD5, HOXC13-AS, GPR155, ENSG00000233576, CSNK2A1, CCNO-DT, ENSG00000254283, LOC101928417, GMPR, ENSG00000275406, RNU6-317P, FBXO17, ENSG00000186076, SNORD63B, RPL23, NOL4L, TAMALIN, RAI2, TNPO3, HJURP
